GO0042346 positive regulation of nf kappab import into nucleus
Homo sapiens, miEAA, miRWalk GO mature

microRNAs (29):
hsa-miR-105-5p, hsa-miR-122-5p, hsa-miR-124-3p, hsa-miR-185-5p, hsa-miR-203a-3p, hsa-miR-1-3p, hsa-miR-155-5p, hsa-miR-31-3p, hsa-let-7i, hsa-miR-21-5p, hsa-miR-335-5p, hsa-let-7f-5p, hsa-miR-146a-5p, hsa-miR-19b-3p, hsa-mir-31, hsa-miR-320c, hsa-miR-375-3p, hsa-miR-146b-5p, hsa-miR-148b-3p, hsa-let-7i-5p, hsa-miR-133a-3p, hsa-miR-106b-5p, hsa-miR-9-5p, hsa-miR-204-5p, hsa-miR-19a-3p,
hsa-miR-221-3p, hsa-miR-31-5p, hsa-miR-484, hsa-miR-200c-3p
